SMC loading complex
Xenopus laevis, Gene Ontology annotations

A protein complex required for the loading of a structural maintenance of chromosome (SMC) complex, such as cohesin, condensin or SMC5/SMC6, onto DNA. Appears to be eukaryotically conserved.

Identifier: GO:0032116
Parent terms: is a nuclear protein-containing complex
Child terms with annotated genes: Scc2-Scc4 cohesin loading complex (1)
Aspect: cellular component
Evidence codes: ISS sequence or structural similarity

Genes annotated directly (3):
- mau2.S (MAU2, sister chromatid cohesion factor S homeolog): part of, ISS
- nipbl.L (NIPBL, cohesin loading factor L homeolog): part of, ISS
- nipbl.S (NIPBL, cohesin loading factor S homeolog): part of, ISS
